Organism: Gallus gallus
Source: Gene Ontology annotations
Aspect: biological process
Evidence codes: IEA electronic annotation

Genes annotated directly (3):
- SLC29A1 (solute carrier family 29 member 1): involved in, IEA
- SLC29A3 (solute carrier family 29 member 3): involved in, IEA
- SLC43A3 (solute carrier family 43 member 3): involved in, IEA

GO term: guanine transmembrane transport
The process in which guanine is transported across a membrane.
Identifier: GO:1903716
Parent terms: is a guanine transport; is a purine nucleobase transmembrane transport
